Compound: AMANTADINE
Species: Homo sapiens
Database: Probes & Drugs

Targets (26):
- GRIN2A (glutamate ionotropic receptor NMDA type subunit 2A): antagonist; biochemical pActivity 4.98; cellular pActivity 4.08; drug target
- BLM (BLM RecQ like helicase): biochemical pActivity 7.95
- TSHR (thyroid stimulating hormone receptor): biochemical pActivity 5.2
- M: inhibitor; biochemical pActivity 6.08; cellular pActivity 4.8; drug target
- CHRNA3 (cholinergic receptor nicotinic alpha 3 subunit): antagonist
- GRIN2B (glutamate ionotropic receptor NMDA type subunit 2B): antagonist; biochemical pActivity 4.98; cellular pActivity 4.08; drug target
- POLB (DNA polymerase beta): biochemical pActivity 4.3
- SLC22A2 (solute carrier family 22 member 2): cellular pActivity 4.49
- NFKB1 (nuclear factor kappa B subunit 1): biochemical pActivity 5.55
- STAT6 (signal transducer and activator of transcription 6): biochemical pActivity 4.0
- CHRNA7 (cholinergic receptor nicotinic alpha 7 subunit): antagonist
- LMNA (lamin A/C): biochemical pActivity 6.57
- GRIN1 (glutamate ionotropic receptor NMDA type subunit 1): antagonist; biochemical pActivity 4.98; cellular pActivity 4.08; drug target
- SLC22A1 (solute carrier family 22 member 1): cellular pActivity 4.4
- GRIN2D (glutamate ionotropic receptor NMDA type subunit 2D): antagonist; biochemical pActivity 4.98; cellular pActivity 4.08; drug target
- PTPN11 (protein tyrosine phosphatase non-receptor type 11): biochemical pActivity 5.1
- PMP22 (peripheral myelin protein 22): biochemical pActivity 4.42
- SIGMAR1 (sigma receptor chaperone 1): biochemical pActivity 7.69
- AMPC: biochemical pActivity 5.3
- GRIN2C (glutamate ionotropic receptor NMDA type subunit 2C): antagonist; biochemical pActivity 4.98; cellular pActivity 4.08; drug target
- GRIN3B (glutamate ionotropic receptor NMDA type subunit 3B): antagonist; biochemical pActivity 4.98; cellular pActivity 4.08; drug target
- CHRNA4 (cholinergic receptor nicotinic alpha 4 subunit): antagonist
- DRD2 (dopamine receptor D2): agonist
- THRB (thyroid hormone receptor beta): biochemical pActivity 8.05
- SLC47A1 (solute carrier family 47 member 1): cellular pActivity 4.42
- GRIN3A (glutamate ionotropic receptor NMDA type subunit 3A): antagonist; biochemical pActivity 4.98; cellular pActivity 4.08; drug target
